Organism: Homo sapiens
Source: Harmonizome dataset GO Biological Process Annotations 2025
Set type: biological process
Association: gene-biological process associations from curated gene annotations
Measurement: association by literature curation

Genes (11):
- MCM6 (minichromosome maintenance complex component 6)
- TK1 (thymidine kinase 1)
- CDC45 (cell division cycle 45)
- RECQL5 (RecQ like helicase 5)
- GINS1 (GINS complex subunit 1)
- GINS3 (GINS complex subunit 3)
- MCM7 (minichromosome maintenance complex component 7)
- POLA1 (DNA polymerase alpha 1, catalytic subunit)
- LRIG1 (leucine rich repeats and immunoglobulin like domains 1)
- MCM4 (minichromosome maintenance complex component 4)
- MCM3 (minichromosome maintenance complex component 3)

Gene set: mitotic DNA replication
Link: http://amigo.geneontology.org/amigo/term/GO:1902969
